Phenotype: premature neuronal precursor differentiation
Species: Mus musculus
Database: Mouse Genome Informatics, Mammalian Phenotype annotations of single-gene genotypes
Description: earlier than normal transformation of neuronal precursor cells into neurons
Identifier: MP:0003424
Parent terms: is a abnormal neuron differentiation

Genes whose perturbation gives this phenotype (14):
- Pianp (PILR alpha associated neural protein): Pianp<tm1d(KOMP)Wtsi>/Pianp<tm1d(KOMP)Wtsi> PMID:31511635
- Mirc20: Mirc20<tm1.1Blel>/Mirc20<tm1.1Blel> PMID:26212322
- Id4 (inhibitor of DNA binding 4): Id4<tm1Fsky>/Id4<tm1Fsky> PMID:15882580
- Wdfy3 (WD repeat and FYVE domain containing 3): Wdfy3<disc>/Wdfy3<disc> PMID:25198012
- Wdr62 (WD repeat domain 62): Wdr62<tm1.1Jfch>/Wdr62<tm1.1Jfch> PMID:31197141
- Id2 (inhibitor of DNA binding 2): Id2<tm1Mcha>/Id2<tm1Mcha> PMID:19109490
- Trim71 (tripartite motif-containing 71): Trim71<em1Ktka>/Trim71<em1Ktka> PMID:35379995
- Mib1 (MIB E3 ubiquitin protein ligase 1): Mib1<tm1Kong>/Mib1<tm1Kong> PMID:16000382; Mib1<tm1Art>/Mib1<tm1Art> PMID:16061358
- Ptbp2 (polypyrimidine tract binding protein 2): Ptbp2<tm1.1Rbd>/Ptbp2<tm1.1Rbd> PMID:22802532; Ptbp2<Gt(NPX210)Byg>/Ptbp2<Gt(NPX210)Byg> PMID:22802532
- Psen1 (presenilin 1): Psen1<tm1Shs>/Psen1<tm1Shs> PMID:12391611
- Thoc2 (THO complex 2): Thoc2<em1Gecz>/Y PMID:38331934
- Srrm4 (serine/arginine repetitive matrix 4): Srrm4<tm1b(EUCOMM)Wtsi>/Srrm4<tm1b(EUCOMM)Wtsi> PMID:25838543
- Igf2bp1 (insulin-like growth factor 2 mRNA binding protein 1): Igf2bp1<Gt(OST33739)Lex>/Igf2bp1<Gt(OST33739)Lex> PMID:24192035
- Mettl14 (methyltransferase 14, N6-adenosine-methyltransferase subunit): Mettl14<tm1.2Czhao>/Mettl14<tm1.2Czhao> PMID:29335608
